Pale Yolk Sac MP:0001722
Mus musculus, Enrichr library MGI Mammalian Phenotype Level 4 2024

Set type: genes associated with a phenotype
Resource: http://www.informatics.jax.org/

Genes (104):
Bcl9l, Casp8, Fli1, Epor, Sufu, Samd1, Klf2, Mttp, Tal1, Tbx4, Dlc1, Sass6, Pigq, Cbfb, Mapk14, Bcas3, F3, Rspo3, Mecom, Med16, Zfpm1, Myc, Alg10, Tead1, Ubp1,
Nr6a1, Ptprb, Gna13, Rb1, Slc25a19, Rad9a, Uqcc3, Itgb8, Mecr, Myh9, Tmem100, Elavl1, Egln1, Fzd5, Paxip1, Mthfd2, Ly6e, St14, Ubr5, Cdh1, Ubr4, Smad5, Mycn, Piezo1, Psph,
Wasf2, Lemd3, Zfat, Scrib, Mrtfb, Tgfb1, Kdm6a, Notch1, Isyna1, Lmo2, Med1, Rapgef2, Arid3a, Ankrd17, Adar, Ccm2, Aph1a, Dnmt1, Lemd2, Sos1, Plpp3, Myo18a, Arap3, Hsd17b7, Fbxw7,
Jag1, Atp7a, Myocd, Arid1a, Nkx2-5, Pak4, Erf, Hand1, Crebbp, Pik3ca, Wnk1, Zmiz1, Tgfbr2, Gata1, Asb2, Shc1, Tbx3, Glmn, Etv2, Flt4, Gata2, Gtf2ird1, Nsdhl, Apela, Mapk7,
Map2k1, Hacd2, Rnh1, F2
